Organism: Homo sapiens
Source: Enrichr library Rummagene kinases
Set type: gene sets mined from supplementary tables of open-access papers
Resource: https://rummagene.com/

Genes (10):
FLT1, HMGB1, KATNAL1, MTUS2, PAN3, POMP, SLC46A3, SLC7A1, UBL3, USPL1

Gene list: PMC5189935-pmed.1002201.s013.xlsx-HR HER2- Amplification-13Q12 3 ERBB2
Study: PMC5189935
